adenosine 5'-(hexahydrogen pentaphosphate) catabolic process (GO:1901911)
Mus musculus, miEAA, GO Annotations indirect mature

microRNAs (5):
- mmu-miR-19b-3p
- mmu-miR-26a-5p
- mmu-miR-301b-3p
- mmu-miR-3065-5p
- mmu-miR-340-5p
